HNRNPAB (heterogeneous nuclear ribonucleoprotein A/B)
Homo sapiens, LncTarD

Negatively regulated targets (1):
- lnc-ELF209: Hepatocellular carcinoma, interact with protein, cell migration(-);cell invasion(-);epithelial to mesenchymal transition(-); PMID 31090062
